P2RX1
Homo sapiens, Enrichr library BioPlex 2017

Set type: proteins that physically interact with the named protein or belong to its complex
Resource: http://bioplex.hms.harvard.edu/

Genes (14):
- ARL10 (ARF like GTPase 10)
- OMA1 (OMA1 zinc metallopeptidase)
- GOLPH3 (golgi phosphoprotein 3)
- ARMCX3 (armadillo repeat containing X-linked 3)
- GOLPH3L (golgi phosphoprotein 3 like)
- TMED8 (transmembrane p24 trafficking protein family member 8)
- RAB21 (RAB21, member RAS oncogene family)
- FDFT1 (farnesyl-diphosphate farnesyltransferase 1)
- PRMT9 (protein arginine methyltransferase 9)
- SGPL1 (sphingosine-1-phosphate lyase 1)
- GLB1L2 (galactosidase beta 1 like 2)
- GMCL1 (germ cell-less 1, spermatogenesis associated)
- PI4K2A (phosphatidylinositol 4-kinase type 2 alpha)
- ATE1 (arginyltransferase 1)
